Organism: Caenorhabditis elegans
Source: WormEnrichr library Phenotypes WormBase 2018
Set type: genes associated with a phenotype

Genes (17):
sfrp-1, vab-1, 21ur-15162, 21ur-7314, mig-14, slt-1, nid-1, rac-2, tbx-2, nfm-1, rac-3, vps-35, mig-10, vem-1, unc-6, vpr-1, sax-3

Gene list: neuron migration variant WBPhenotype:0001140
